GO term: protein folding in endoplasmic reticulum
Species: Bos taurus
Database: Gene Ontology annotations
Description: A protein folding process that takes place in the endoplasmic reticulum (ER). Secreted, plasma membrane and organelle proteins are folded in the ER, assisted by chaperones and foldases (protein disulphide isomerases), and additional factors required for optimal folding (ATP, Ca2+ and an oxidizing environment to allow disulfide bond formation).
Identifier: GO:0034975
Synonyms: oxidative protein folding; protein folding in ER
Parent terms: is a protein folding
Aspect: biological process
Evidence codes: IBA biological aspect of ancestor; IEA electronic annotation

Genes annotated directly (7):
- A0AAA9SI25: involved in, IEA
- DNAJC10 (DnaJ heat shock protein family (Hsp40) member C10): involved in, IEA
- DNAJC3 (DnaJ heat shock protein family (Hsp40) member C3): involved in, IBA
- ERO1A (endoplasmic reticulum oxidoreductase 1 alpha): involved in, IEA; IBA
- ERO1B (endoplasmic reticulum oxidoreductase 1 beta): involved in, IEA; IBA
- ERP29 (endoplasmic reticulum protein 29): involved in, IBA
- P4HB (prolyl 4-hydroxylase subunit beta): involved in, IEA
